Set: KEGG_MISMATCH_REPAIR
Species: Homo sapiens
Database: MSigDB 2026.2.Hs, KEGG legacy pathways
Description: Mismatch repair. DNA mismatch repair (MMR) is a highly conserved biological pathway that plays a key role in maintaining genomic stability. MMR corrects DNA mismatches generated during DNA replication, thereby preventing mutations from becoming permanent in dividing cells. MMR also suppresses homologous recombination and was recently shown to play a role in DNA damage signaling. Defects in MMR are associated with genome-wide instability, predisposition to certain types of cancer including HNPCC, resistance to certain chemotherapeutic agents, and abnormalities in meiosis and sterility in mammalian systems. The Escherichia coli MMR pathway has been extensively studied and is well characterized. In E. coli, the mismatch-activated MutS-MutL-ATP complex licenses MutH to incise the nearest unmethylated GATC sequence. UvrD and an exonuclease generate a gap. This gap is filled by pol III and DNA ligase. The GATC sites are then methylated by Dam. Several human MMR proteins have been identified based on their homology to E. coli MMR proteins. These include human homologs of MutS and MutL. Although E. coli MutS and MutL proteins are homodimers, human MutS and MutL homologs are heterodimers. The role of hemimethylated dGATC sites as a signal for strand discrimination is not conserved from E. coli to human. Human MMR is presumed to be nick-directed in vivo, and is thought to discriminate daughter and template strands using a strand-specific nick.
Exact source: hsa03430

Members (23):
- EXO1 (exonuclease 1)
- LIG1 (DNA ligase 1)
- MLH1 (mutL homolog 1)
- MLH3 (mutL homolog 3)
- MSH2 (mutS homolog 2)
- MSH3 (mutS homolog 3)
- MSH6 (mutS homolog 6)
- PCNA (proliferating cell nuclear antigen)
- PMS2 (PMS1 homolog 2, mismatch repair system component)
- POLD1 (DNA polymerase delta 1, catalytic subunit)
- POLD2 (DNA polymerase delta 2, accessory subunit)
- POLD3 (DNA polymerase delta 3, accessory subunit)
- POLD4 (DNA polymerase delta 4, accessory subunit)
- RFC1 (replication factor C subunit 1)
- RFC2 (replication factor C subunit 2)
- RFC3 (replication factor C subunit 3)
- RFC4 (replication factor C subunit 4)
- RFC5 (replication factor C subunit 5)
- RPA1 (replication protein A1)
- RPA2 (replication protein A2)
- RPA3 (replication protein A3)
- RPA4 (replication protein A4)
- SSBP1 (single stranded DNA binding protein 1)
